alkaline phosphatase activity
Danio rerio, ZFIN single-gene phenotypes, by affected structure or process

Catalysis of the reaction: a phosphate monoester + H2O = an alcohol + phosphate, with an alkaline pH optimum.

Identifier: GO:0004035
Parent terms: is a phosphatase activity
Aspect: molecular function

Genes whose perturbation gives this phenotype (4):
- alpi.1 (alkaline phosphatase, intestinal, tandem duplicate 1): (decreased occurrence) WT + MO1-alpi.1 ZDB-PUB-071219-22
- cxadr (CXADR cell adhesion molecule): (decreased occurrence) AB + MO2-cxadr ZDB-PUB-071210-42
- myd88 (MYD88 innate immune signal transduction adaptor): (decreased occurrence) WT + MO2-myd88 ZDB-PUB-071219-22
- rbm19 (RNA binding motif protein 19): (process quality) rbm19<fw07g/fw07g> (TL) ZDB-PUB-030728-19
